Organism: Homo sapiens
Source: GenCC gene-disease validity submissions

Genes (1):
- ZNF142 (zinc finger protein 142): moderate (autosomal recessive, Ambry Genetics); strong (autosomal recessive, Labcorp Genetics (formerly Invitae)) PMID:31036918 PMID:35616059; strong (autosomal recessive, G2P) PMID:31036918 PMID:35616059; strong (autosomal recessive, PanelApp Australia) PMID:31036918

Disease: neurodevelopmental disorder with impaired speech and hyperkinetic movements
Identifier: MONDO:0032741
